# Scapuloperoneal weakness

Organism: Homo sapiens
Source: Human Phenotype Ontology gene annotations

Genes with this phenotype in their diseases (4):
- DES (desmin): neurogenic scapuloperoneal syndrome Kaeser type (OMIM:181400, 13/15)
- FHL1 (four and a half LIM domains 1): X-linked myopathy with postural muscle atrophy (OMIM:300696, 9/9)
- MYH7 (myosin heavy chain 7): myopathy, myosin storage, autosomal recessive (OMIM:255160); myopathy, myosin storage, autosomal dominant (OMIM:608358)
- PMP22 (peripheral myelin protein 22): Hereditary neuropathy with liability to pressure palsies (ORPHA:640, occasional)

Identifier: HP:0003704
Synonyms: Neurogenic scapuloperoneal syndrome
Parent terms: is a Muscle weakness
